Organism: Homo sapiens
Source: Enrichr library Rummagene signatures
Set type: gene sets mined from supplementary tables of open-access papers
Resource: https://rummagene.com/

Labelled down (20):
ATP5F1D, CCND2, CD53, CORO2A, EIF5A, EIF5AL1, FBXL6, IFITM2, IFITM3, IL27RA, IL2RA, NKG7, NOTCH3, PLD4, PLEKHA7, RAB1B, RAB1C, SCIN, SEMA4A, SOX4

Gene set: PMC8987207-DataSheet 1.xls-Immgen Fig 1F-DN3B DN3-4 DOWN
Study: PMC8987207
